positive regulation of biomineral tissue development
Gallus gallus, Gene Ontology annotations

Any process that activates or increases the frequency, rate or extent of biomineral tissue development, the formation of hard tissues that consist mainly of inorganic compounds.

Identifier: GO:0070169
Parent terms: is a positive regulation of developmental process; is a regulation of biomineral tissue development
Regulates: positively regulates biomineral tissue development
Child terms with annotated genes: positive regulation of bone mineralization (18)
Aspect: biological process
Evidence codes: IEA electronic annotation

Genes annotated directly (1):
- FBXO5 (F-box protein 5): involved in, IEA

Further genes annotated to more specific terms (18):
ANO6 ATVR1 BMP2 BMP4 BMP6 BMP7 BMPR1A BMPR1B BMPR2 CYR61 FBN2 FZD9 KL NELL1 OSR1 PKDCCA PTH TMEM119
